ZNF404 human tf ARCHS4 coexpression
Homo sapiens, Enrichr library ARCHS4 TFs Coexp

Set type: genes whose expression correlates most with the named gene across public RNA-seq samples
Resource: http://amp.pharm.mssm.edu/archs4

Genes (299):
RAB2A, C18orf32, GABRG3, ARB2A, ZNF627, BP-21201H5.1, PHB1P12, HCRT, TUBB2BP1, TUBE1, ZNF91, PTBP2, STMN1, SCOC, BORA, ITGB8, RAB9B, SPDYE8, INA, ETNK1, CWC22, NLGN3, FAM171B, SMU1, GSTA4,
DPYSL2, ABI2, SRGAP2C, ZNF99, RP11-288K12.1, RP11-744K17.8, FAM162A, SRGAP2B, SGCB, IFT74, ZNF138, ZNF254, TMEM184C, LZTFL1, ZBTB26, WTAP, ABC14-864958H18.2, FXYD6, ATAD1, APC, RIC3, EIF4BP2, ATRX, REEP1, MOB3B,
FOXG1, PPIP5K2, RAP1GDS1, MTND1P32, PXYLP1, NXPH1, ACVR2A, GABRB1, LCA5, DLX5, DPYSL5, ANKS1B, ZNF585A, TRMT61B, PJA1, TMEM35A, LYSMD1, POU3F3, RP11-15E1.6, MAGED4B, TAL2, RP4-635E18.9, ZNF292, WSB1, ANKRD12,
RAB18, ZNF626, ANKRD46, ZNF354C, SETBP1, SERINC1, AMN1, PIGK, KLHL28, SP9, ATAT1, WASF1, GET1, SOX11, ZC3H12B, CALM2, GABRA2, DMRT3, MIX23P3, SEPTIN7, SEC61A2, JPT1, BAZ2B, CDO1, FNBP1L,
RP11-490D19.8, MAGEL2, CFL1P1, MAGEH1, XRCC6P4, PTPRZ1, ZNF879, RP1-144F13.4, BTF3L4, RP11-211A18.1, TUBB2B, MARCKS, ANGPTL1, LLNLR-285B5.1, RCN2, STOX2, NREP, PSPHP1, TUBA1A, ZNF160, ZNF34, ZNF420, SUGT1, TRIM59, ST8SIA2,
ZNF714, CHD7, NDUFA5, RP11-311P8.2, TAF7, DUTP2, BTBD8, KAT6B, FZD3, ARX, VDAC3, ETAA1, NRXN3, KLHL7, ZNF730, ZNF416, PCMTD2, GNG2, SCAPER, EIF4EP1, PNMA1, TEX12, FGF12, PDK1, CCND2,
ZNF300, ZNF396, AASDHPPT, MPPED2, TET1, BEX4, C6orf62, FBXO42, ANAPC13, ERICH6B, MKRN3, MAPK10, RTN1, ZDHHC13, IGDCC4, EPHA4, TAS2R4, SRP9, CDH4, CENPL, PFN2, SKP1, TBL1XR1, RP13-228J13.6, RP11-17M15.2,
SSBP2, YWHAQ, CTD-2301A4.3, SETMAR, JAKMIP2, ERV3-1, MCC, ZNF286B, PON2, MLLT10P2, HNRNPDL, SMARCAD1, GPHN, PCP4L1, AL513412.1, CCDC148, HP1BP3, ALG6, ZNF33A, PNMA8A, ARRDC3, ZNF536, RP11-258C19.4, ELOVL6, KIFAP3,
MMS22L, TCF4, CH17-13I23.3, NPAS3, GCNT2, TRO, GAD1, ZNF354A, RAB1A, NEK1, ST8SIA1, C17orf100, UBE2V2, RPL7AP28, TMEM128, ATP6V1G1P7, ZNF567, ADD2, CEP135, MLLT11, CEP70, TMEM256P2, ZNF355P, SRGAP3, MORF4L1,
PCDHB2, NFYB, NUDT3, CDH2, RO60, ZNF606, PMS1, ZNF737, PHYHIPL, ZNF529, MIR1915HG, PCDHA6, RP11-208G20.2, B3GALNT1, CBX5, SGCE, LDHAL6CP, SUGT1P1, MARCHF6, RCHY1, KDM5B, MAGED4, ZFP82, RFX3, CARF,
TRAM1L1, ADGRB3, AL365202.1, WDR54, LRRC63, CXADR, DOK5, WDR19, PAPOLA, MIPEPP3, GRIA3, GEMIN2, ZNF701, NDUFB5P1, TERF2IP, VTA1, TSC22D1, MED21, USP11, ZNF836, CA15P1, CTD-3006G17.2, CCDC18, SLC16A14, RP11-493E3.1,
WDR47, CETN3, ZNF677, ATF7IP, HSF2, VBP1, FEZ1, PPIL3, RP11-460N11.2, RP11-437B10.1, SAYSD1, RPL21P54, RSPRY1, MAGED1, ADAM18, BEND5, DYNC1I1, SRSF12, COPS8, RIMKLB, CTC-338M12.13, CRMP1, ZNF718, TTC3
